Organism: Homo sapiens
Source: Alliance of Genome Resources disease annotations
Evidence codes: IAGP association of genotype and phenotype; IEA electronic annotation

Associated genes (2):
- EXOC5 (exocyst complex component 5): implicated via orthology, IEA based on exoc5 (Dre)
- GATA5 (GATA binding protein 5): implicated, IAGP PMID:24638895

Further genes annotated to more specific terms (9):
- ENPP1 (ectonucleotide pyrophosphatase/phosphodiesterase 1)
- FTO (FTO alpha-ketoglutarate dependent dioxygenase)
- IL6 (interleukin 6)
- LMNA (lamin A/C)
- MMP2 (matrix metallopeptidase 2)
- NKX2-5 (NK2 homeobox 5)
- NOTCH1 (notch receptor 1)
- ROBO4 (roundabout guidance receptor 4)
- SMAD6 (SMAD family member 6)

Disease: bicuspid aortic valve disease
An aortic valve disease that is characterized by the presence of abnormal two-leaflet aortic valve in at least 2 first-degree relatives.
Identifier: DOID:0080332
Synonyms: BAV; bicuspid aortic valve; familial bicuspid aortic valve
Parent terms: is a aortic valve disease
Child terms with annotated genes: aortic valve disease 1 (3); aortic valve disease 2 (5); aortic valve disease 3 (1)
